# autosomal dominant intellectual developmental disorder 47

Organism: Rattus norvegicus
Source: Alliance of Genome Resources disease annotations
Evidence codes: IEA electronic annotation

An autosomal dominant intellectual developmental disorder that has material basis in heterozygous mutation in the STAG1 gene on chromosome 3q22.

Associated genes (1):
- Stag1 (STAG1 cohesin complex component): implicated via orthology, IEA based on STAG1 (Hsa)

Identifier: DOID:0080238
Synonyms: autosomal dominant mental retardation 47; INTELLECTUAL DISABILITY, AUTOSOMAL DOMINANT 47; MRD47; STAG1-RELATED CONDITION
Parent terms: is a autosomal dominant intellectual developmental disorder
